Organism: Homo sapiens
Source: DGIdb

Targets (5):
- CHRND (cholinergic receptor nicotinic delta subunit): agonist; ChEMBL
- CHRNA1 (cholinergic receptor nicotinic alpha 1 subunit): agonist; ChEMBL
- CHRNE (cholinergic receptor nicotinic epsilon subunit): agonist; ChEMBL
- CHRNB1 (cholinergic receptor nicotinic beta 1 subunit): agonist; ChEMBL
- CHRNG (cholinergic receptor nicotinic gamma subunit): agonist; ChEMBL

Compound: DECAMETHONIUM BROMIDE
